# HOXB5 (homeobox B5)

Organism: Homo sapiens
Source: ChEA3 tissue library, hematopoietic
Content: genes co-expressed with the factor in samples of this tissue

Co-expressed genes (300):
RP11-311H10.7, MRPS21P2, PCDH8, RP11-114H7.2, KB-1517D11.2, RP11-665E10.3, HSD17B14, RP4-590F24.1, EGFL6, KLHDC7B, FCF1P5, CYP2T3P, RAB27B, HOXB3, CASTOR1, SALL2, RP11-404K5.2, KAT5, ZNF671, TNK1, PLA2G15, VN1R17P, ADGRB3, RP11-388G3.1, HOXB2,
CNTN1, TXNP3, HOXB6, TSGA10IP, RPS18, RP11-157J24.1, MTATP6P26, LRRC75A, VWA5A, GLRX3P2, PSMD4, ALOX15B, CTD-3035D6.1, WT1, RPL3, NDRG2, ACOT9, RPL7, CD99L2, RP11-566K19.5, TRIM32, AVPR1B, EIF4A1P8, PHB1P15, NUDT2,
RPL19P18, RP1-128O3.6, JAK3, HOXB8, GAS2L1, CEP85, KRT8P45, RP11-762I7.5, PSMB4, RPL7P30, NDRG4, DENND6B, CSMD3, ATP6V1G2-DDX39B, IFT122, SERPING1, C1orf56, NFIB, XXBAC-BPG34I8.3, PTBP2, CTD-2132N18.3, AC005363.9, MAP1LC3P, CABLES1, WI2-2118C23.2,
BP-2168N6.3, TOR1AIP2, RP11-443P15.2, RPSAP44, PIGZ, DASS-161H22.6, AC004381.6, VGLL1, RPL23, AGPS-DT, HOXB1, CYP2T1P, ZC3H12C, ANKRD18EP, RP1-97D16.1, RP11-706O15.8, ZNF32, MLLT3, RP11-599B13.8, ZNF285BP, ABCC6P1, UBA52P3, KHK, RP11-104D21.2, RPL15,
RP11-452D2.2, PIGR, RPL30P3, RPS3, HOXB4, GSTT2, RPL24P2, EIF2S3, RP4-612C19.1, AC073264.6, FAR2, AC006548.19, RPL34, RAB4B-EGLN2, ADAM28, RPSAP29, RAB13, RP11-115M14.1, EEF1A1, ALG3, ADAMTSL4, PTMAP4, SLC2A3, FGF18, NDUFV2P1,
CDK4P1, AL365181.1, RPS7P10, TDO2, AC023274.4, PHB1P4, RPL18AP15, RP11-697N18.2, FARS2, MRPL16, TM4SF1, SNX33, DRC11, RPL7P6, RP11-25J3.2, C8orf44, RPL36AP29, MTCO3P29, SMIM26, PPP1CB, FZD6, ARHGAP21, ANGPT1, BEX2, COQ10B,
HIGD1AP17, CALCRL, RP1-278E11.3, RPS11, CNTN5, BZW1, DOCK5, CEPT1, ARNT2, RPL12, EEF1A1P8, GLYATL1B, KRT8P8, MYL11, RSL24D1P4, RP13-926M18.1, HNRNPA1P21, RPL5, BCAS2P1, MAML2, ULK4P2, AIP, C10orf95, EIF3E, LYPD8,
ARHGAP1, SGMS2, USP9YP11, EAF1, SDCBPP3, RP11-816B4.1, TBXAS1, KCNT2, RP11-369J21.13, MCRIP2P1, EEF1A1P29, RP11-377K22.2, RPS18P12, RP11-157D18.2, RPL23AP38, PLAG1, CHRND, RPL30, TAGLN2, MCTP1, RBPMS, AC003002.4, TM7SF2, RP11-277B15.1, DCAF13,
CDC42BPA, ARPC2, ZNF7, BHLHE40, KLF7P1, RP11-183G22.1, MECOM, DDIT3, NACA3P, WDR83OS, OPTN, SMDT1, AC104843.4, EEF1A1P14, CAPN11, PAFAH1B2, CFTR, LRRC7, CARMIL1, RP11-69L16.5, IFITM3, RPL9P8, RP11-188C12.2, RIPOR3, RPL18P11,
GTSF1, IL6ST, RP11-305M3.2, S100A16, HOXB9, RPL5P28, EEF1A1P7, RPL23AP74, PAQR7, MS4A15, RGPD6, HS3ST3A1, PRH1, EEF1A1P22, CNST, NDUFB9, RP1-40G4P.1, FTLP10, UBE2E3, SH3BGRL3, KRT18P2, ANKRD28, RP11-1042B17.2, RP11-603J24.7, SOX15,
RPS2P28, RP4-717I23.2, RP11-125O5.2, SALL4, BPNT2, RP11-415I12.1, TBC1D9B, PEAR1, SPATA6, WTAP, REG1B, ULK4P3, FGD5, ABHD10, PDE6G, RP11-112J1.1, SKIL, ENO1, RPL9P5, SDCBP, DYNLL1P4, CFAP36, STRIP1, SEPTIN7P5, TFPT,
RP11-458F8.3, BMP7, TRIM66, KRT18P60, SGCZ, LRRC8B, RP11-411B6.6, CIBAR1, SPX, IL3RA, EEF1A1P4, RP11-44N12.4, RP11-553P9.1, TSTD1, C16orf86, RP11-366M4.17, EEF1A1P9, PLAGL1, AC007365.4, INPP4B, RPS14, IAH1, PPIAP6, CASS4, CYCSP17
